# mRNA binding (GO:0003729)

Organism: Caenorhabditis elegans
Source: WormEnrichr library GO Molecular Function AutoRIF Predicted zscore
Set type: genes predicted for the term from their co-expression with genes already linked to it

Genes (200):
meg-2, szy-4, ZK688.5, C27C12.3, ani-2, xnd-1, oops-1, uba-1, puf-6, F31F6.2, gsox-1, mrp-4, F23D12.2, nos-1, set-9, snpc-1.2, gld-3, cbd-1, R05H10.3, mre-11, wago-1, mask-1, gon-14, samp-1, memi-2,
C16C8.12, gls-1, C32D5.10, tpxl-1, glp-1, cpb-3, memi-1, larp-5, picc-1, T13F2.6, mex-6, ints-2, Y41D4B.4, rsa-2, nmy-2, sup-17, sep-1, pqn-20, M01B12.4, zwl-1, Y53F4B.9, R06C7.2, usip-1, cpg-1, fsn-1,
wdr-20, cpb-1, F33E11.2, ima-2, Y48G1C.8, K12D12.5, apc-17, inpp-4B, tbc-20, H04D03.2, puf-5, hrde-1, puf-11, rict-1, dagl-2, pid-5, dna-2, hpo-40, xpf-1, sur-2, daf-18, ing-3, ect-2, efa-6, tag-266,
D1044.6, rmh-1, gtbp-1, trcs-2, cdt-2, pgap-1, kin-4, tdpt-1, hcp-1, rrf-3, mbk-2, xpc-1, mip-1, Y57A10A.31, znf-236, parp-1, R07B7.2, K09E3.7, ztf-8, rga-4, daz-1, mip-2, egg-6, wee-1.3, algn-8,
Y73B3A.1, mrp-7, nos-3, T11G6.5, lin-36, num-1, zif-1, sqv-5, C27D9.1, npp-7, T12C9.7, nefr-1, zipt-7.1, F19B10.5, snrp-200, athp-1, ani-1, Y50D4C.5, zyg-11, nemp-1, Y65A5A.2, cgh-1, ptr-2, orc-1, Y59A8B.21,
par-3, ppm-1.D, sumv-1, F31F6.3, W06B4.1, R119.1, pup-2, C14B1.7, mina-1, Y50D4C.6, F45F2.10, Y56A3A.16, zyg-9, lotr-1, cdc-48.1, C06A1.4, unc-71, aka-1, rnp-8, chin-1, hxk-1, scc-1, npp-9, B0511.12, set-14,
egg-3, rga-3, wago-4, cyk-4, wdr-5.3, rad-54.L, smc-6, puf-10, F55A11.7, ntl-2.2, mex-1, ztf-20, ztf-1, scc-3, dog-1, npp-8, sel-5, F31F6.1, dock-11, let-711, ent-5, M01F1.8, mes-4, pie-1, npp-14,
gex-5, F26G1.1, ZK616.5, F41H10.3, deps-1, C50F2.2, msh-6, ced-3, C50E3.5, gld-4, apx-1, mex-5, usp-48, cnk-1, cec-10, wnk-1, klp-19, lat-1, gla-3, puf-7, mut-7, clk-2, rcor-1, pqn-59, hrpu-1
